Organism: Homo sapiens
Source: TFLink, small- and large-scale evidence

Targets (835):
PLN, PYY, ATP6V1G2, OSTN, TPM4, PEX19, POMGNT1, SSBP2, SERAC1, PRMT1, RALA, LRTM3, DPY19L4, MEI1, CNOT12, RPL37, HEXA, SRBD1, RDH8, RBM39, RBM14, TIAM2, DNPEP, PARP2, PRELID3A,
RBMS1, TSHZ2, DCTN1, TSPAN33, FAM174B, DAZAP1, LIX1L, MED25, ZNF302, UPF1, ALAD, NFASC, TIA1, RILPL1, FBXO17, CGNL1, HOMER1, DYNC2I1, NUP42, WHR1, ANK2, MTG2, VPS39, FHL1, SMAGP,
PRMT5, LIPM, DEFB124, COPG1, MANEAL, LRP10, CDKAL1, COX16, ABHD17A, PSMD3, NMNAT1, CLASP1, CCDC91, ARHGAP23, TRIM44, NOSIP, TRAF4, SMAD9, ZNF263, MEF2A, ACOX2, NR3C1, ATP5F1A, EEF2K, DNHD1,
KIF9, TMEM245, BSPRY, SLC12A8, EXOSC3, TMEM260, UTP23, VEGFA, SLC4A9, BRMS1L, LYPLAL1, TARS2, FTO, NDEL1, MAP1S, CYSRT1, GPR132, CCNL1, DOCK9, IL17B, PADI2, PDK2, HNF4A, VMAC, FABP5,
TATDN2, PDE4A, RAP1GAP, SPINK2, EFCAB7, IL16, ITGB3BP, GABPB2, C9orf50, CCNI, RAB5A, DSE, RLIM, ME2, ARHGAP18, MDGA1, NLRC5, REEP3, MRTFB, RPS26, CPD, SMG7, DHTKD1, OLFM1, RPUSD2,
GNAO1, IFT74, FNDC4, PNPLA6, FRA10AC1, MTA3, ANKRD34A, ZMAT2, HMGXB4, MAP7D1, WFIKKN2, KCTD17, SEPHS2, CCNQ, PTX3, POLK, TMED2, CAMK1, AARSD1, MTFMT, ADAM9, LAMP1, CCT6B, ZYG11A, CPNE9,
CHEK2, CD160, TIMP1, ATP2B4, PAXBP1, SAMD8, ANKRD31, ISLR2, OPA3, DDHD2, COPS3, MED23, USP30, ZNF296, PFKFB4, RAPGEF3, CD151, PDCD11, HES4, CHMP3, PTGES3L, MRPS31, CHRM4, TOR1AIP2, STAT6,
SCN4B, PIGQ, ODAD4, REV3L, TMEM87A, NDUFA11, SUPT7L, BCL10, CLK3, FBXW8, TERF1, PAFAH1B1, FRMPD2, GOLPH3L, INAVA, ARHGAP1, SUPT4H1, GPX8, STAT2, CEBPG, DRC2, MAP1LC3B, EIF3I, PLXDC1, CEP350,
ELF3, WNT8A, SOS1, ALDH9A1, CHIC1, DMAP1, BCL7C, ZNF473, DR1, PGF, RPS6KC1, MAN2A2, TTYH1, ACTN4, SLC15A3, MECR, COMMD5, CCNG2, GTF2H4, RAB3D, MTO1, CDCA2, PLEKHM1, C2orf42, POMT2,
TSNAX-DISC1, RAB27A, SH2B1, TAF15, CFAP97D1, AATF, BRWD1, KIF12, CDC42SE1, SYVN1, ANO8, MTFR1L, PDPN, MRPL11, TLCD5, LUZP1, MED21, C16orf96, PHF21A, NRL, KAAG1, CHORDC1, TNRC18, DBR1, GANC,
ABHD6, LRIG1, LASP1, GPR62, AP3S2, ST7, ZSCAN23, GLMN, ZBTB38, TMCO4, SRFBP1, GLB1L3, MTMR4, EYA2, FBXO31, C14orf132, AK8, SYNDIG1L, STRA6, GAPDHS, FMN2, CDK5RAP1, OPA1, MAPK6, MAD2L1BP,
EXOC3, CWC15, SRSF12, ZNF408, REXO5, DHRS13, RERE, TNNI1, SLC24A1, TTC1, PDE11A, ABLIM2, FAM181B, CXADR, TXNRD2, GON4L, CREM, IMPACT, LYRM9, SUB1, HMG20A, FUZ, DKFZp434P228, USP3, AS3MT,
DCP2, PAFAH2, SGSM1, MPL, ZMPSTE24, ARHGEF2, LRTOMT, LMO4, CWC25, ARHGAP40, CAPZB, NOL12, YAE1, RAI14, CATSPERD, ZNF609, PI4K2A, FUBP1, TMEM248, RNF150, RAP1A, IGFL4, PRPF40B, DTNA, DCAF11,
IFI35, FAM222A, PCDH12, MPRIP, HAPLN2, HECTD4, CYB5R3, DHX29, ASB11, NOP2, ADAMTS14, XKR8, ISY1, CYTH4, FRRS1, ENG, STX12, PRKCI, GRPEL1, TAF6L, IFI6, CAMSAP1, URI1, CCDC120, STK4,
CCDC9, AQP8, BPNT2, ALDOA, NFYC, HADH, SELENOV, GOLGA3, POLQ, RASAL1, MASP2, PIK3R2, GNPAT, USP6NL, MGST2, SINHCAF, VARS2, WDR24, INSYN2B, SERTAD3, PHF3, RPL36, SPAG5, DENND4A, TRUB2,
AGTRAP, TSPAN31, PAM16, ANO1, MDM2, HNRNPR, RBBP5, KLHDC8A, B2M, IGSF23, PLEKHA7, CUL2, MAN2A1, PDRG1, NEURL1B, LHFPL2, MACF1, SPHK2, TENT5B, TRIM9, CSPP1, NRBP1, CACYBP, TSNAX, RPP25L,
STON2, EXOSC2, ATP23, PRPF40A, TLE2, DNAH14, FGD6, BLOC1S1, ACSS2, DTX1, KLHL36, STRN3, WWP2, PI16, RHOF, CAMK2G, TUBA1C, RNF114, CHD9, SHC4, CNOT6L, CRISPLD2, RGS10, DES, TRIB3,
NUP37, WWC1, PPL, GTF2E1, COX6B2, DAGLB, ARHGEF19, PRICKLE2, USP34, FRMD4B, MYH14, PEAK1, RAD54B, NCOA2, CALM2, SF3A3, RACK1, SMAP2, NOP16, XPR1, INTS14, DAPP1, BEGAIN, CELF1, GRM8,
DPP9, PLA2G1B, RAPH1, DNAJC7, RNF149, SBF2, EPB41, EIF4G1, SLC25A17, MFN2, KAT8, SRSF10, FOXM1, CLEC2L, PDE2A, TOR2A, EXOSC9, CAPN2, TMEM167A, CREBRF, TEFM, CPVL, SIN3A, CDK17, GLIPR1L2,
H2AZ2, ZNF596, ARHGAP15, CDC42EP4, ZFYVE27, ADD3, KDM1B, EMC9, ADGRV1, ACER3, MAN1C1, RND1, GLG1, CACNG5, EGLN1, IFTAP, FRG1, LMBR1L, SLC25A53, ARHGAP24, DLEU1, CERT1, AFG3L2, HMGA2, TJP3,
TNFRSF12A, KDM5C, ERCC1, STK10, KDM5B, JAK2, SMG8, SPEG, ARL2BP, CGGBP1, JAKMIP1, TFDP2, LIMCH1, ERICH1, SVIP, WSCD1, ARL2, ERAP2, SCUBE1, RAB11A, GDF15, DUSP22, KIFAP3, NOL6, PDLIM4,
ARL2-SNX15, TTI2, ENPP3, LYPD5, PCBD1, CAMSAP2, ATRX, SYNGR3, CARD10, AP3B2, CNOT10, TOR1A, GABRD, BICDL2, SLC39A13, PALLD, MAPK14, EGLN2, OCSTAMP, ATP5F1C, STX8, TIMM17A, ZC3H13, SMCHD1, TMC8,
CLUL1, PFDN1, COL17A1, PHC2, GMNC, CRYM, TGFB1, ARHGAP22, CARD8, ANKRD13C, PTGR2, VPS41, CALM3, LTBP4, KCNK1, SCFD2, C3orf38, NAPSA, TPMT, SEZ6L2, SULT2B1, CNNM4, TMEM98, ABRACL, ZBTB43,
SEC22C, EFCAB14, SPMIP10, WDR11, SLC38A1, HERPUD1, SCAPER, QKI, TSR2, CLDN23, LOXL2, CD276, RPL18, HIRIP3, RNF24, C9orf78, TRIM59, TTLL13, BORCS6, RGS22, ANKIB1, TTC3, PHGDH, CALCOCO2, RHEX,
MECOM, CEP95, RAX2, ATF2, ANP32E, KLRK1, DRC4, PRPSAP2, SPATS2L, TM7SF3, MLST8, KDM1A, FZR1, TM9SF4, PDGFC, B4GALNT1, GREB1, ZNF827, HCFC2, ALDH3A1, CRTC1, LIPA, OSBPL3, MOV10, MAPK4,
SYNGR1, QSER1, SSBP1, SLC20A1, CYFIP2, ARHGEF10L, ADAP2, CXorf38, SH2B3, SEMA4B, VRK1, SVBP, CASP9, MEX3A, C19orf25, SSX2IP, ARHGAP26, NOVA2, ZNF565, HOXC12, IGDCC3, KCTD9, KCTD3, GLT8D2, CTSB,
SLFN12, SEC22B, EEF1A1, AMFR, SLC29A2, GLO1, ZNF395, CASP8, CTNNBIP1, NTF4, PBX1, BRF2, PHOSPHO1, CDA, SPACA4, NAGA, RRAS2, HPS6, CUX1, RGS16, PLLP, SAMTOR, GADD45GIP1, TMEM253, ABCA7,
NOP10, TMPRSS6, CALM1, LMNA, GNAL, MAGED1, BLM, FIMP1, VPS33A, TMEM128, LAMTOR5, CLASP2, FDPS, FSAF1, CCSAP, RPS14, FES, PPP1R12A, SPATS2, SLC9A6, LTBP3, SLC5A5, RUNDC1, CFP, STX4,
SORBS1, CIBAR2, EPB41L2, CHD7, CORO1C, SLC71A1, FAM20A, CBFB, DOHH, FSBP, GIT2, GBA1, ITPR1, NLGN1, GTF2H5, A1BG, ENTPD4, NHSL3, SRC, UFC1, CFAP61, ARHGEF12, NDUFS7, GREM2, DAPK3,
PDHB, MANSC1, OMG, EPHB6, SNX27, GABARAP, KMT2C, DOC2A, LYPD3, DHX16, DZIP1L, POLR3GL, COPS5, GALNT9, LIG1, FRMD7, ADA, SPAG17, COG5, RBBP6, MYB, PLAC1, ZNF865, GRIP2, UACA,
DIRAS2, RABGGTA, ITSN1, CFAP52, GTPBP3, PPP2R2A, WDHD1, GPRC5B, GXYLT2, ADAR, CDC5L, ZNF579, HIF1A, FAM20B, MRPS15, CCDC171, SLC4A1AP, ISG15, EPS15, CLN6, TBC1D4, MAT2B, PPP1R37, LMO1, FANCD2,
THYN1, TRAV41, ZNF438, EIF3F, HACD3, DDX5, TTYH2, GDAP1, DBF4B, LYPD1, PML, VTA1, SPRYD3, KLHDC9, VEPH1, DNMT3B, PLXNC1, DXO, WASHC2A, MAPKAP1, IQCN, LAG3, TRIM62, SDC4, FN1,
NEK7, SIPA1L3, MTUS2, TICRR, ITGA7, AJUBA, NDFIP2, PHYH, ZDHHC7, TRIM45, ZC3H18, ANKRD18B, HPS4, GALNTL5, ECE1, PLA2G4C, LCP2, TRIM15, PTCH1, DHX9, NIPA1, MRPL39, TMEM234, UCK2, HNRNPD,
CCAR2, KRT15, PIGBOS1, NUTM1, HDAC5, EPS8L1, MTF2, CHD2, TPCN1, NOS3

Transcription factor: ZNF664 (zinc finger protein 664)
